GO term: negative regulation of type I interferon-mediated signaling pathway
Species: Xenopus laevis
Database: Gene Ontology annotations
Description: Any process that decreases the rate, frequency or extent of a type I interferon-mediated signaling pathway.
Identifier: GO:0060339
Synonyms: negative regulation of type I interferon-mediated signalling pathway
Parent terms: is a negative regulation of cytokine-mediated signaling pathway; is a negative regulation of innate immune response; is a regulation of type I interferon-mediated signaling pathway
Regulates: negatively regulates type I interferon-mediated signaling pathway
Aspect: biological process
Evidence codes: ISS sequence or structural similarity

Genes annotated directly (1):
- samhd1.L (SAM domain and HD domain 1 L homeolog): acts upstream of or within, ISS
